Set: PTK2B
Species: Homo sapiens
Database: Harmonizome dataset Pathway Commons Protein-Protein Interactions
Description: protein tyrosine kinase 2 beta. This gene encodes a cytoplasmic protein tyrosine kinase which is involved in calcium-induced regulation of ion channels and activation of the map kinase signaling pathway. The encoded protein may represent an important signaling intermediate between neuropeptide-activated receptors or neurotransmitters that increase calcium flux and the downstream signals that regulate neuronal activity. The encoded protein undergoes rapid tyrosine phosphorylation and activation in response to increases in the intracellular calcium concentration, nicotinic acetylcholine receptor activation, membrane depolarization, or protein kinase C activation. This protein has been shown to bind CRK-associated substrate, nephrocystin, GTPase regulator associated with FAK, and the SH2 domain of GRB2. The encoded protein is a member of the FAK subfamily of protein tyrosine kinases but lacks significant sequence similarity to kinases from other subfamilies. Four transcript variants encoding two different isoforms have been found for this gene. [provided by RefSeq, Jul 2008] (NCBI Entrez Gene Database, 2185)
Link: http://www.ncbi.nlm.nih.gov/gene/2185
Set type: interacting protein
Association: protein-protein associations from low-throughput or high-throughput protein-protein interaction data
Measurement: association by data aggregation

Genes (1398):
DUSP3, FLG2, TMEM94, KRT4, KCNA2, ACVR1, STAT5A, APPL2, AHCY, ANP32A, FAM120A, PPIA, ENO1, GNG12, APEH, KRT10, INSR, SKA2, KRT6B, ARHGAP4, MYH2, BMPR1A, PUF60, RPS6, RB1,
CAV1, FAR1, PICK1, SMC1A, PLEK2, NME2, SNTB2, PSMD3, STAU1, VPS29, HOOK1, ANXA9, EPHB2, CTSA, HNRNPU, PPT1, TGM3, SLC24A1, SEC22B, CDC42, ITGA4, ARL5A, ATP2A3, PAK4, DLGAP3,
NPHP1, RPL23, PTPN12, TLN1, ACTB, RPL10, CARD9, CTPS2, BZW2, SLC25A5, SPTAN1, CCT3, HEATR3, AHNAK, TMED2, SLC3A2, NEK6, RHEB, PSMD4, MAP3K2, CDC42SE2, GOLIM4, HSPA8, ATR, MCCC2,
GOLGB1, LPCAT1, URGCP, G3BP1, PDCD4, MERTK, CAPN2, GEMIN5, BRD3, LANCL1, RASA1, STAT3, KHSRP, ITPR2, TRAP1, RAB21, OGDHL, LGALS3BP, PLAA, VCAM1, SH3BP2, STAT5B, ASAP2, NF1, TP53BP1,
PSEN1, ARFRP1, XRCC5, DLST, SORBS2, ATAD3B, GNAI2, GNG4, RANGAP1, SEC61B, RAP1A, MAPKAPK2, ATM, ATF2, ALB, DOCK8, GSK3A, GRK3, UBC, CHLSN, TUBB4B, PSMB4, LSG1, MDN1, GNG2,
PSMA7, DGKQ, KIF11, ITGB1, RPS27, WASHC4, RAB1B, CHEK1, CSDE1, TJP2, TBC1D4, VAV1, NTRK1, HIPK1, DSG1, PTEN, ELMO3, DOK1, SNX8, SNX9, MATK, WDR77, AZI2, YBX1, PRKCA,
PIK3R4, IPO9, ANAPC5, VPS18, TPR, SPTBN1, RPN2, CLPB, RAP2B, SQSTM1, AP2B1, GEMIN4, TUBA1B, CSNK1E, TBC1D1, KARS1, PSMA2, RPS6KA2, IRAK1, EIF3B, COG3, RNH1, TTI1, PPL, GARS1,
VCP, AHRR, AP3D1, PKMYT1, EIF3J, PKN2, ACAD11, RHOA, RBM7, GNG8, BRD4, SF3B2, MARK4, RBBP4, GSN, VAMP3, CSNK1G2, ATP2B3, GRAMD1A, EIF3F, NRAS, TRIM28, GNAL, CTNND1, RHOT1,
PIK3CB, KIT, VTN, BCR, PRKACB, CDIPT, SNX5, LCP1, HNRNPA3, MOSPD2, KRT5, FGR, RPL30, ZC3HAV1, USO1, SUN2, KRT15, LAMTOR3, H2BC7, RUVBL2, YWHAQ, STARD7, DPYSL2, STK4, HAUS3,
RAC1, PSMD2, PSMC4, RPS26, SRPRA, NAAA, PKP2, CCT2, NOMO1, ITGB2, ARHGAP26, PRPF19, TUBB8, S100A11, SERPINB8, EPHB3, EXOC1, NUCLEOLIN, ALDH3A2, CYRIB, MYH9, MAPK3, TBKBP1, HSD17B4, PPP2R2B,
ATP5F1C, BLOC1S2, PSMD7, PIK3CG, SDF4, ATP6V1H, ACLY, PSMD6, NEDD9, RPN1, ANKFY1, KIF5B, CNGA1, OSBPL8, DYRK1A, WASHC5, MBD2, ARFGEF2, GFPT1, NEK11, EXOC6, ZWILCH, TBC1D15, RHOT2, ALK,
DHX9, RACK1, CLTA, ARAF, BLOC1S1, MAP4K3, USP9X, DNAJA2, GADD45GIP1, TXN, EPB41L5, RAB18, MAPK9, PMF1, VTA1, CSNK1D, ACTN2, LIMA1, CNGB1, NOP2, TMED10, PCYOX1, COPB2, PSMC6, PLEC,
LYN, SF3B4, NAP1L1, LRRC59, MCAM, TUBB1, ELMO2, NUMA1, HMGB1, MARK3, BNIP1, GNAT3, PHKG2, PDHA1, LPAR1, MAP4K2, STK3, EXOC4, SRPK1, DYNC1LI2, STX17, NCSTN, ALG2, HLA-B, ACOX1,
LCK, CNGA3, PC, CORO7, PAICS, SEC63, MYO6, ADCK1, SH3GL2, ARHGAP17, CARS1, CCT8, ARHGEF2, PCBP1, HNRNPC, EIF2B3, CSNK1G3, ARAP3, KRT14, MAP2K4, DLG4, GBA1, EPHB4, COLGALT1, SSB,
CPSF6, SDHA, PIK3C2A, MAP3K3, CCL11, CSNK1A1, PRMT1, CCT4, RPS21, ALDH2, POLR1C, INPPL1, CNGB3, CDK1, CCT5, TMED9, EPHA7, ACTG2, PLS1, HDAC6, PIGK, PPP1CB, TUBB, HLA-DRA, KRT1,
HNRNPA1, ACTN1, PTP4A1, PDCD6IP, ALPK3, ERLIN1, CD3G, RPL17, ELAVL1, SGK1, TUBB4A, GNAI3, PSMD11, SH3GLB1, RMND1, ADAM28, CHP1, GAK, MAPK6, SNX27, TUBGCP2, PCBP2, EIF3C, GYS1, ATP5F1B,
ZAP70, HSPH1, CAND1, SHB, MAP3K1, HSPA1B, CUL4A, AIMP2, CPLX1, BRAF, BCAP31, CCNH, GNA13, DNM1L, IMMT, ALAD, COQ8A, POLR1A, RPS25, ARHGAP1, PRKACA, RPS5, EPRS1, PIM1, DYNC1LI1,
RNPEP, ATP5F1A, RPL19, MSH6, COPZ1, GCN1, SKA1, CLCN7, CLK1, MST1R, RALB, SUGP2, DNM3, RUVBL1, CAPZA1, LARP4B, COPB1, TAP1, RPS2, PITPNM2, NUAK1, ILF3, ILKAP, PRKD2, MYD88,
DNAJC9, RAB20, GNG3, RPS4X, FIG4, MAP3K11, STX3, CSNK2A2, LRBA, DYNLL1, ROCK1, CYFIP2, JAK1, TRIP13, CTPS1, GNB3, IDS, XRCC4, DDX20, CCT7, ABL1, KRT2, KIF5A, HNRNPM, EXOC3,
NAPA, SCCPDH, GOSR1, PHLDA2, CDK12, FNBP1L, ATP1A4, PHGDH, DYNC1H1, TMX1, AFG3L2, CDK2, PKM, EEF2, ARCN1, SCAMP1, ARHGEF7, ILK, SCAMP4, VARS1, MAPK13, SEC23B, SNAP23, CDC37, AP2A1,
PRKCH, CASK, ILF2, DDX5, CDK3, RALA, CAMK2B, NPM1, GNAS, DCD, MAPK8, SCAMP2, SNX4, JUN, MOGS, LMAN2, PCTP, ARHGAP21, TNIK, USE1, LSM14A, RAB3GAP2, MAD2L1, KIF5C, SF3B3,
GNA11, SOCS3, FUS, RPS19, ARHGAP10, NRDC, TELO2, RPL13A, SEC61A1, RAB13, CDCA4, TGFBR1, IFNGR1, RAB5A, HADHA, SKA3, ALDH18A1, SCYL1, STK10, XPOT, VPS33B, NRG1, IDH1, NSUN2, CALM1,
RPL15, VPS39, PIK3C3, RAP1GDS1, PF4, EEF1G, HSP90AA1, PLEKHA1, RHOF, FKBP8, VAPB, GNAQ, BAIAP2, EXOC2, IRF9, RPL27A, CKAP4, RPS14, TRAPPC5, SNX3, CSNK1G1, KTN1, PDHB, SPR, EHD1,
PRPF8, UBA1, S100A8, SNX17, PSMB1, FASN, IST1, RANBP2, TMED1, FERMT1, SLC30A9, RBX1, RPL5, PPM1B, IKBIP, IGF2BP1, RPL18A, FLT1, PRKDC, GART, STXBP3, VASP, OSBPL11, RAB2A, SLC2A1,
SEL1L, PITPNM1, ATP6V1D, M6PR, SURF4, CD247, SLC24A2, DHCR24, EPPK1, SF3B1, HAX1, JAK2, ECPAS, ERBIN, YBEY, PIK3R3, SRRM2, BTK, FAF2, UBA52, MARK2, RPS6KA5, AP3B1, ATAD3A, EIF4A1,
TRAF4, PLK4, BLK, DOCK1, DDR1, WDFY1, SLC25A24, EPB41L2, NF2, MON2, MTREX, DOCK5, RB1CC1, MVP, VPS35, EPHA5, MARK1, CNOT11, MAPK15, SEPTIN2, SNAP29, GNL3, CLASP2, EEF1D, SEPTIN9,
ITGAV, SLK, GM2A, FES, RRBP1, SGPL1, RPL11, CLN5, BCAR3, MYL6, PRKCG, GOLGA7, EIF4G3, REPS1, VPS45, PPP2CB, PIK3C2B, RPS3, SIGMAR1, ZCCHC8, CDC42BPB, BAG6, PIK3R1, SLC25A12, EIF4A2,
PPP4C, NSF, PLOD1, ATP2B1, AXL, GAPDH, CHMP6, LYZ, HSPB1, ATP6V0C, VPS33A, ERGIC2, RPL14, PRKAB2, TBC1D10B, MCM6, SCAMP3, ARF6, HRNR, RPS18, SFT2D2, PLK1, EPHB1, RPL35A, RAB5B,
RPS23, UBE3C, ITPR3, MCM4, ARHGEF1, ARL8B, SIK3, OXSR1, TRIM29, PRKCSH, PPP2R1B, RRAS2, RAB1A, SEC61G, KRT77, AIMP1, ATP2A2, PDS5A, SFPQ, AP2A2, EHD4, HACD3, RAB9A, RAN, ACVR2B,
CPT1A, HAUS1, STX18, RSU1, ARL2, RPLP1, TUBA1C, DNAJA1, DHCR7, IGF2BP3, GP6, ATP6V1A, PSMC1, CAT, GAPVD1, HARS1, KDR, PPP2R1A, RPL3, KRT16, ACAP2, DDX21, NOS3, IKBKB, ERLIN2,
RECQL4, TRPV6, EWSR1, TUBA4A, KRT8, CHMP2A, RPL12, CD4, PRDX1, PSMC3, OSBPL3, TAOK3, GNAO1, MAP2K3, TRAF2, STK16, PFKP, ASAH1, SNF8, TECR, ORAI1, GNG10, SNX6, DCTN2, SMAD4,
MAPK14, NCAPG, S100A7, PTPN18, PRKAG2, MAP1B, NEK9, PSMD1, STK38, EIF3E, RPS6KA6, UNC93B1, NUDC, RPLP0, CAMK2D, AGK, ECSIT, MYO1E, JAK3, NKIRAS2, NEDD1, TM9SF1, RPL10A, RPS28, LAMP2,
GNG7, SH3BP1, AP2M1, GP1BB, CSTF3, RPL18, TGFB1I1, SERTAD4, HNRNPH1, ABR, TARS1, IPO7, TUBA1A, MVB12A, KLC1, GOSR2, SRP9, SFN, TAOK1, SQOR, QARS, EIF2AK1, TPP1, RPS6KA1, PRKAG1,
IQGAP1, VAC14, ANXA2, ALYREF, KRT18, AURKA, SH3KBP1, PSMC5, RPS20, ADRM1, LARP1, NIBAN1, SLC7A5, HAT1, PSMD12, UPF1, ITPK1, TANK, HCK, PRKAA2, BUB3, ATP1A3, VAPA, STAT6, SNX1,
XPO7, VPS11, CAMK2G, EXPH5, CXCL10, HNRNPL, FGD3, MAP4K5, NCK2, IARS1, MARS1, RPL23A, ARHGAP8, ARL6IP1, RAB43, PSMA4, RBMXL1, PKN1, CDK13, GRB2, CLGN, STEAP3, DDX3X, WASH2P, ACACA,
ARHGAP18, STXBP2, RPS6KA4, H4C6, WEE1, RPL8, CDC42BPG, DLAT, ABL2, EIF2AK4, RPL22, KLC4, CAD, IFNG, KNTC1, HGS, STX7, STX5, ATXN10, EIF3G, MCM2, SERPINH1, CDK9, CNOT3, DYNC1I2,
SNRNP200, FLNB, CAVIN1, ATP6V1E1, CTNNA1, KRT80, MSH2, NAGLU, RPS3A, ULK3, VRK1, PABPC1, ATP4A, BAG2, PSMA6, CLTC, BLOC1S4, HSP90AB2P, ERBB2, VPS52, RPL31, HSP90AB1, DCK, RAB7A, SNX13,
NIBAN2, ARHGAP5, VEGFA, FDFT1, SFXN3, OLA1, SELENBP1, MAP7, CUL4B, GTF2I, RIPK2, SNAPIN, CXCL11, KRT7, VPS28, USP15, MNAT1, SPP1, LPAR2, HSPA5, RPS8, CYRIA, CISD2, SPC25, PSMC2,
STAM, DLG3, LIMK2, IKBKG, ABCD1, ACOT8, HSP90B1, DIAPH1, CAMKK2, GMPS, CSNK2B, LPCAT2, MYO1F, EIF3I, CANX, PITPNM3, HNRNPD, PIK3CD, PTPN6, DCTPP1, SERBP1, PABPC4, TSC1, CHI3L1, RPS9,
CD2AP, RRAS, ATP2B2, TRAPPC4, EIF3H, PACSIN2, COPE, PRKAR2A, LAMP1, KHDRBS1, EGFR, ALDH1L2, MOB1B, YIF1A, TRPC6, SEPTIN10, CCR5, CBL, PDE4A, TYK2, COPG1, TXLNA, SRC, GOLPH3, MAP2K2,
TSG101, RHOG, CSNK1A1L, ESYT1, HSPA9, NDUFS1, VPS25, YES1, TTC19, LAMB2, SIK2, SLC1A5, JUP, KRT13, DDX17, DYNLRB1, SCFD2, RPS13, CKAP5, AAK1, HOOK2, CDC23, GDI2, DTNBP1, EFTUD2,
SOCS2, PFKL, SLC25A13, STAT1, PTK2, VPS51, ALDOA, AFF4, TUBB3, PRPF6, PPP1CC, LPXN, EXOC7, TTN, PPP1CA, RAP1B, PDIA6, CDK11A, CRK, EIF3D, DDOST, FZD2, PPA2, SGK3, IGF1R,
ARHGEF26, CSNK2A1, RRM1, AURKB, ANAPC7, ATG7, PLEKHF2, ASAP1, EFNB1, SLC25A3, SART3, FGFR2, RPS11, VDAC2, NAPG, IPO8, CDK5, EPHA2, NLK, NEU1, MLEC, COPA, PGAM5, LEMD3, DSC1,
SNX14, CBLB, IL7R, SUB1, LIN7C, NAT10, RPS15A, MELK, CAPZB, ARFGEF1, TNPO2, PIK3CA, HIP1R, GBF1, RARS1, PIP4K2C, STAP1, LIMK1, STRAP, DNM1, RPS7, TEC, MTOR, PRKCQ, PRR4,
GRWD1, MAPK10, RIC8A, BCAR1, YWHAE, ABI1, RPL37A, DHX15, SNRPD2, PXN, ANXA1, ATP1A1, WDFY3, TNFAIP8, ACSF2, ABCD3, CYFIP1, SMARCB1, HSP90AA4P, TAP2, SHC1, RPL13, STX4, KRT17, YKT6,
KRT6A, RPL7, GTPBP1, IRS4, RPL7A, TIMM50, PRKCD, CALCOCO2, PSAP, ATP6V1B2, RPS6KA3, CAMK1D, CAB39, IPO5, CALR, IKBKE, ATG3, PDIA4, ATP2A1, AGPAT5, CAMK2A, ATAD3C, RBBP7, IDH2, PTPN11,
HNRNPR, ROCK2, OTULINL, GRIN2A, MAP1S, LRRC8C, ZW10, GNAI1, TNFRSF14, GNA12, TAGLN2, ACTN4, HADHB, ATP1A2, RIN1, ERBB3, SACK1A, TRAPPC3, DDB1, TNPO1, SF3A1, COG5, PRKAA1, MAPT, DNAJC13,
ANXA6, CNOT10, COG4, SH2D3C, TRPC3, FBXO22, RPS10, PSMD14, ARL15, HCFC1, C2CD5, WNT5A, GRTP1, HNRNPF, TUFM, CD3D, EIF3L, YWHAG, SEC31A, MTA2, PPP2R2A, SH2D3A, FHL2, DARS1, RPL4,
STX12, IMPDH2, DOP1B, RABL2A, PDS5B, TUBAL3, PRKCE, PSMD13, ZMPSTE24, FGFR3, PLS3, ATL3, GANAB, RPS29, SHD, EEF1A1, GOLT1B, KLC2, KCTD12, GIT1, OPLAH, SCARB2, BABAM2, H1-4, GPRC5A,
GNG5, RANBP1, CCT6A, NQO2, DNAJA3, PRKCB, TMPO, VPS37B, RINT1, HTT, HNRNPA2B1, ATP6V1C2, SMC3, SNX7, ESYT2, PDZD8, EIF4G1, DSP, KPNB1, ACOX3, VPS36, UQCRC2, YWHAZ, FGFR1, RAB25,
GNAZ, SEPTIN7, EXOSC10, GALC, FYN, SYNCRIP, SKP1, PLA2G4A, FGD4, ATAD1, UBB, EXOC8, EZR, BIN1, KRT19, SEC16A, FER, DOK2, PABPC3, PLIN3, VPS16, HSPD1, TESK2, PRMT5, PHLDA3,
LARS1, MAP3K4, CXCL13, RPL27, ACTG1, SNCA, FLII, S100A9, SKAP2, PPP2CA, SMAD2, XRCC6, KRT9, TBC1D9B, RAB8A, MAPK1, PKN3, RPS16, DNM2, PIK3R2, RPS24, GSK3B, CDK7, SRP14, AARS1,
SNX15, BMP2K, RPSA, SNX2, TBC1D17, CSE1L, TNK1, VPS26A, OGDH, SORBS1, SEPTIN11, HSPA4, CAP1, COPG2, SPEG, ARG1, TFG, SEPTIN8, SNX12, CIB1, TBK1, PHB1, RAB35, SH3GLB2, XPO4,
STOML2, TCP1, SNRPD3, ACVR1B, SACM1L, KRT78, SYNJ2BP, ATP2B4, CUX1, ARHGEF10L, CAPRIN1, ERGIC1, DCC, RPL6, CXCR3, ITGB3, RPL24, EEF1A2, MYOF, SYK, AP3M1, TNK2, NONO, PTPN9, MLLT1,
HSP90AB4P, TGFBRAP1, FASTKD4, ERGIC3, HRAS, GOPC, HIP1, EFS, PDPK1, NCKAP1L, STK39, GALK1, OSBP, GOLPH3L, RPS12, ZFPL1, CD3E, CDCP1, RUFY1, HSP90AA2P, ACTN3, EIF3A, FLNA, AP1B1, ADK,
HLA-DRB1, GFPT2, CSK, UBA7, PEX19, PTPN1, MRE11, HNRNPK, EXOC5, WLS, LRPPRC, AP1S1, SMC4, RHOU, FRYL, GRK2, PRKAB1, PITPNA, POLD1, CXCL9, AP3S1, XPO1, ITPR1
